# Barrett’s esophagus cell, Esophagus, Esophageal Adenocarcinoma

Organism: Mus musculus
Source: CellMarker 2.0
Tissue: Esophagus
Condition: Esophageal Adenocarcinoma

Marker genes (2):
- Agr2 (anterior gradient 2): experiment (PMID 33882290)
- Vil1 (villin 1): experiment (PMID 33882290)

Papers: Reactivation of the Hedgehog pathway in esophageal progenitors turns on an embryonic-like program to initiate columnar metaplasia. Cell stem cell 2021 (PMID 33882290)
